GO term: cellular hyperosmotic salinity response
Species: Mus musculus
Database: Gene Ontology annotations
Description: Any process that results in a change in state or activity of a cell (in terms of movement, secretion, enzyme production, gene expression, etc.) as a result of detection of, or exposure to, an increase in the concentration of salt (particularly but not exclusively sodium and chloride ions) in the environment.
Identifier: GO:0071475
Synonyms: cellular response to hyperosmotic salt stress
Parent terms: is a hyperosmotic salinity response; is a cellular response to salt stress; is a cellular hyperosmotic response
Aspect: biological process
Evidence codes: IDA direct assay; IEA electronic annotation; IMP mutant phenotype; ISO sequence orthology

Genes annotated directly (22):
- Fxyd2 (FXYD domain-containing ion transport regulator 2): involved in, IEA
- Xrcc6 (X-ray repair cross complementing 6): involved in, ISO
- Mir137 (microRNA 137): acts upstream of or within, IDA PMID:17028171
- Mir9-2 (microRNA 9-2): acts upstream of or within, IDA PMID:17028171
- Mir99a (microRNA 99a): acts upstream of or within, IDA PMID:17028171
- Mir9-3 (microRNA 9-3): acts upstream of or within, IDA PMID:17028171
- Mir29b-1 (microRNA 29b-1): acts upstream of or within, IDA PMID:17028171
- Fbp1 (fructose bisphosphatase 1): involved in, IEA
- Mir434 (microRNA 434): acts upstream of or within, IDA PMID:17028171
- Mir29b-2 (microRNA 29b-2): acts upstream of or within, IDA PMID:17028171
- Mir9-1 (microRNA 9-1): acts upstream of or within, IDA PMID:17028171
- Mir30b (microRNA 30b): acts upstream of or within, IDA PMID:17028171
- Xrcc5 (X-ray repair complementing 5): involved in, ISO
- Akt1 (Akt serine/threonine kinase 1): involved in, ISO
- Pck1 (phosphoenolpyruvate carboxykinase 1, cytosolic): involved in, IEA
- Akr1b1 (aldo-keto reductase family 1 member B): involved in, IEA; ISO
- Slc12a1 (solute carrier family 12, member 1): acts upstream of or within, IMP (occurs in kidney loop of Henle medullary thick ascending limb epithelial cell) PMID:21228109
- Mir7b (microRNA 7b): acts upstream of or within, IDA PMID:17028171
- Mir100 (microRNA 100): acts upstream of or within, IDA PMID:17028171
- Mir204 (microRNA 204): acts upstream of or within, IDA PMID:17028171
- Mir451a (microRNA 451a): acts upstream of or within, IDA PMID:17028171
- Mir29c (microRNA 29c): acts upstream of or within, IDA PMID:17028171
